Organism: Homo sapiens
Source: Enrichr library Pfam InterPro Domains
Set type: genes whose proteins contain a domain or belong to a family
Resource: ftp://ftp.ebi.ac.uk/pub/databases/interpro/

Genes (230):
AMFR ARK2C BFAR BIRC2 BIRC3 BIRC7 BIRC8 BMI1 BRCA1 CBL CBLB CBLC CHFR COP1 DTX1 DTX2 DTX3 DTX3L DTX4 DZIP3 HLTF IPR001841 IRF2BP2 LNX1 LNX2
LOC283116 LONRF1 LONRF2 LONRF3 LTN1 MARCHF1 MARCHF10 MARCHF11 MARCHF2 MARCHF3 MARCHF4 MARCHF5 MARCHF6 MARCHF7 MARCHF8 MARCHF9 MEX3A MEX3B MEX3C MEX3D MGRN1 MIB1 MID1 MID2 MKRN1
MKRN2 MKRN3 MNAT1 MYLIP NEURL3 NFX1 OBI1 PCGF1 PCGF2 PCGF3 PCGF5 PCGF6 PDZRN3 PDZRN4 PEX10 PEX2 PHRF1 PJA1 PJA2 PML RAD18 RAG1 RAPSN RBCK1 RBX1
RC3H1 RC3H2 RCHY1 RFPL1 RFPL2 RFPL3 RFPL4B RFWD3 RING1 RLIM RNF10 RNF103 RNF11 RNF111 RNF112 RNF113A RNF113B RNF114 RNF115 RNF121 RNF122 RNF123 RNF125 RNF126 RNF128
RNF13 RNF130 RNF133 RNF135 RNF138 RNF139 RNF14 RNF141 RNF144A RNF145 RNF146 RNF148 RNF149 RNF150 RNF151 RNF152 RNF157 RNF166 RNF167 RNF168 RNF169 RNF170 RNF175 RNF180 RNF181
RNF182 RNF185 RNF19A RNF19B RNF2 RNF20 RNF207 RNF213 RNF215 RNF222 RNF24 RNF25 RNF26 RNF32 RNF38 RNF39 RNF4 RNF40 RNF41 RNF43 RNF44 RNF5 RNF6 RNF7 RNF8
RNFT1 RNFT2 SH3RF1 SH3RF2 SH3RF3 SYVN1 TOPORS TRAF2 TRAF3 TRAF4 TRAF5 TRAF6 TRAF7 TRAIP TRIM10 TRIM11 TRIM13 TRIM15 TRIM17 TRIM2 TRIM21 TRIM22 TRIM23 TRIM24 TRIM25
TRIM26 TRIM27 TRIM28 TRIM3 TRIM31 TRIM32 TRIM34 TRIM35 TRIM36 TRIM38 TRIM39 TRIM4 TRIM40 TRIM41 TRIM42 TRIM43 TRIM45 TRIM46 TRIM47 TRIM49 TRIM5 TRIM50 TRIM52 TRIM54 TRIM55
TRIM56 TRIM58 TRIM59 TRIM6 TRIM60 TRIM61 TRIM62 TRIM63 TRIM65 TRIM67 TRIM68 TRIM69 TRIM7 TRIM71 TRIM72 TRIM73 TRIM74 TRIM75 TRIM8 TRIM9 TRIML1 TTC3 UBR3 UHRF2 VPS11
VPS8 ZNRF1 ZNRF2 ZNRF3 ZNRF4

Gene list: Znf RING
